# GO0032874 positive regulation of stress activated mapk cascade

Organism: Homo sapiens
Source: miEAA, miRWalk GO mature

microRNAs (21):
- hsa-miR-215-5p
- hsa-miR-149-5p
- hsa-miR-141-3p
- hsa-miR-335-5p
- hsa-miR-193b-3p
- hsa-miR-425-5p
- hsa-miR-18a-5p
- hsa-miR-19b-3p
- hsa-miR-375-3p
- hsa-miR-484
- hsa-miR-296-3p
- hsa-miR-130b-5p
- hsa-miR-96-5p
- hsa-miR-769-5p
- hsa-miR-21-5p
- hsa-miR-30b-5p
- hsa-miR-16-5p
- hsa-miR-92a-3p
- hsa-miR-142-3p
- hsa-miR-331-3p
- hsa-miR-192-5p
